# Cianidanol

Organism: Homo sapiens
Source: DSigDB
Evidence: Therapeutic Target Database

Inhibitor (8):
CA1 CA12 CA14 CA2 CA4 CA6 CA9 PTGS1
